facial nerve disease
Rattus norvegicus, Alliance of Genome Resources disease annotations

A cranial nerve disease that is located in the facial nerve (seventh cranial nerve.

Identifier: DOID:1756
Synonyms: acquired facial neuropathy; cranial nerve VII diseases; cranial nerve VII disorders; Facial Myokymia; Facial Myokymias; facial nerve diseases
Parent terms: is a mouth disease; is a cranial nerve disease
Child terms with annotated genes: Moebius syndrome (2); facial neuralgia (7); facial paralysis (11); Melkersson-Rosenthal syndrome (1)
Evidence codes: IDA direct assay; IEP expression pattern

Associated genes (10):
- Adcyap1 (adenylate cyclase activating polypeptide 1): marker, IEP PMID:19427307
- Atf2 (activating transcription factor 2): marker, IEP PMID:9813301
- Cd59b (CD59b molecule): marker, IEP PMID:9846834
- Clu (clusterin): marker, IEP PMID:10800205
- Csf1 (colony stimulating factor 1): marker, IEP PMID:20831658
- Gfra1 (GDNF family receptor alpha 1): marker, IEP PMID:9582449
- Hgf (hepatocyte growth factor): implicated, IDA PMID:21562589
- Mt3 (metallothionein 3): implicated, IDA PMID:14625437
- Ndufa5 (NADH:ubiquinone oxidoreductase subunit A5): marker, IEP PMID:8875451
- Ret (ret proto-oncogene): marker, IEP PMID:9582449

Further genes annotated to more specific terms (21):
Tubb4a Mir125a Tubb3 Tubb2a Mymk Tubb5 Cdk5 Ppia Gabrg1 RT1-CE16 Mymx Tubb6 Ntrk2 Bdnf Tubb2b Ppial4d LOC100911252 Cdk5r1 Tubb4b Tubb1 Tp53
